Phenotype: normal growth on cobalt
Species: Schizosaccharomyces pombe
Database: PomBase single-locus phenotype annotations
Description: A phenotype in which vegetative cell population growth is normal (i.e. indistinguishable from wild type) in a medium containing cobalt ions.
Identifier: FYPO:0006785
Synonyms: normal cell population growth in presence of cobalt; normal cell population growth on cobalt; normal cell population growth on cobalt ion; normal growth on cobalt ions; normal vegetative cell population growth on cobalt
Parent terms: is a normal vegetative cell population growth

Genes whose perturbation gives this phenotype (3):
- atg3 (autophagy-associated protein Atg3): atg3delta (deletion, cell growth assay) PMID:30451685
- atg7 (activating enzyme Atg7p): atg7delta (deletion, cell growth assay) PMID:30451685
- atg8 (autophagy-associated protein Atg8): atg8-G116A (amino_acid_mutation, Not assayed or wild type, cell growth assay) PMID:30451685
